Relations of Homo sapiens THAP10 in curated interaction databases, through Pathway Commons

THAP10 interacts with A2ML1 (BioGRID) [PMID 33961781]; ALOX12B (BioGRID) [PMID 33961781]; CAPNS2 (BioGRID) [PMID 33961781]; CCNDBP1 (IntAct/BioGRID) [PMID 21516116, 25416956, 31515488]; DYNLL1 (IntAct/BioGRID) [PMID 32296183]; DYNLL2 (IntAct/BioGRID/HPRD) [PMID 16189514, 31515488]; ELAVL1 (BioGRID) [PMID 19322201]; GSDMA (BioGRID) [PMID 33961781]; HNF1A (BIND) [PMID 14988562]; KRTAP10-3 (BioGRID) [PMID 25416956]; KRTAP10-5 (IntAct/BioGRID) [PMID 25416956]; KRTAP10-8 (IntAct/BioGRID) [PMID 25416956]; KRTAP10-9 (IntAct/BioGRID) [PMID 25416956]; KRTAP4-12 (IntAct/BioGRID/HPRD) [PMID 16189514]; LCN2 (BioGRID) [PMID 33961781]; LDOC1 (IntAct) [PMID 31515488]; LZTS2 (IntAct/BioGRID) [PMID 25416956]; NME7 (IntAct/BioGRID) [PMID 32296183]; ONECUT1 (BIND) [PMID 14988562]; PLEKHF2 (IntAct/BioGRID) [PMID 32296183]; POF1B (BioGRID) [PMID 33961781]; PSME3 (IntAct/BioGRID) [PMID 32296183]; PTS (IntAct/BioGRID) [PMID 25416956]; RNASE7 (BioGRID) [PMID 33961781]; S100P (BioGRID) [PMID 33961781].
THAP10 interacts with SERPINA3 (BioGRID) [PMID 33961781]; SERPINB4 (BioGRID) [PMID 33961781]; TGM1 (BioGRID) [PMID 33961781]; TGM3 (BioGRID) [PMID 33961781]; TP53BP1 (IntAct/BioGRID) [PMID 26186194, 28514442]; VMP1 (BioGRID) [PMID 28890335].